Gene set: Crus I, right, lateral hemisphere
Species: Homo sapiens
Database: Harmonizome dataset Allen Brain Atlas Adult Human Brain Tissue Gene Expression Profiles
Set type: tissue
Association: gene-tissue associations by differential expression of gene across tissues
Measurement: gene expression by microarray

High expression (1642):
DHDDS RAD54L2 ZNF484 ANKRD49 KIF2C TTTY4B TDRKH TENT5B CHAMP1 RNPEPL1 MBD1 AGL LOC401131 CREB3L4 LOC439933 MDC1 INSL4 SPNS2 FBXL20 POU2F3 SART3 GPR148 SYCE2 ATP5MJ LOC100130285
RCE1 MXD1 TMCO6 ZNF598 SRSF4 NUP62 TCAM1P CYB561D1 PRCD RGS19 RUSC1 FAM222A-AS1 GPRC5C LOC729409 UCK1 C19orf48P ZFPL1 MACO1 SECTM1 NAGK ATP6V0E2 ST6GALNAC4 TIGD3 ERAL1 U2AF2
SUV39H2 GPATCH8 KNTC1 ANK3 TOB2P1 ACP7 TRAPPC12 LARP1BP1 DHX15 TMEM198B ADAMTS2 KMT5B SUN5 FTSJ1 ZBTB48 SLC9A1 SYVN1 GID8 DDIT3 OXCT2 ZNF266 MIIP ZBTB22 NR1H2 SLC26A6
BRPF1 RPS26 IL38 IKBKG RER1 ACAD9 NOMO1 DXO ANKLE1 ZNF200 RTL5 ESPN TIMM13 POLR3B B4GALT3 ZNF768 CELF1 SIRPB1 UBE2J2 SPDYE1 NUDT16L1 H1-6 LINC00515 FSCN3 TTYH3
SPART-AS1 EXOC1 SFT2D3 C10orf95 FANCD2 DYRK1B XKR7 ANAPC2 CDK12 DPPA5 MAPK12 EMC9 RAB37 LYSMD1 GPAT4 KDM4B KIF18B PGLYRP2 KHNYN CCT3 KLHL34 ZNF547 RPS24 MZF1 EEF1DP3
METTL4 SMG9 TAC4 DCAF7 NCAPH2 NSUN5P1 CELA2A FAM201B UGT2B10 GPR15 SLC25A34 HNRNPA1L2 MRPL38 KLHL26 PRY2 LETM2 SEPHS1P1 FOXRED1 CCS PLPP7 MARCHF9 ORM2 VTN H3-3A FAM238B
ZNF821 ZCCHC8 GTF2E2 HERPUD2 MMADHC SCRIB RASIP1 SLC35H1 INSM1 COLGALT1 LINC01128 TRIM50 CPSF4 GNL1 CBX4 EGR4 EDF1 PABPN1L MOB3C PLA2G2D HGFAC ANAPC1P1 COQ8B ASL SUGP1
COMMD3 FEN1 NDUFB11 DHX8 PFAS SBF1P1 UTS2R PPIEL ATXN2 CLEC4A H3-5 TTLL1 IBA57 DDX49 BGLAP WDCP RRM1 ZNF444 CDON ADAMTS13 SLC39A1 LEFTY2 PRR19 CCHCR1 TUG1
INCENP SPANXN5 GLIDR KCNV2 ARRDC1-AS1 TDG KIR3DL3 C8orf58 B4GALT5 RCOR3 SLC66A1 OR52R1 FLAD1 ALS2CL GEMIN7 EXOC8 KRT33B TUBGCP6 RPL3 PLA2G15 OGG1 IRF3 EXD3 FIGNL2 CHTF8
SNHG11 CIP2A H4C6 ANO7 INTS4 TMEM86A EMD SH3BP5 BRD8 GPSM1 MIEF2 APC2 LYG1 NT5C ZNF350 SZT2 TYK2 DOLPP1 PCDHB15 MST1R OTC NUP85 TMEM266 KASH5 H3C3
TBC1D16 WAPL PPM1D FMC1 ACTRT3 ADAM19 FMNL3 BRAT1 FEM1A ABCD2 ZNF677 LONP1 TMIGD2 OXLD1 ZNF473 COPG2 NFKBIL1 GCC1 TBC1D3 CYP2R1 ZSCAN32 SLC2A14 NFATC2IP ZNF212 GPR39
ENTR1 POLR3K ZNF552 HECTD3 TOE1 PCDHGB1 SLC11A1 ZNF506 PRPF8 TRIM46 VPS37A PPIP5K1 AKR7A2P1 LRFN3 ANKZF1 DIS3L TNFRSF6B SERPINB9P1 BAZ2A ZNF584 NFKB1 LOC100132977 RAD51AP2 STK26 TMEM25
AFAP1L2 CACNA1F KLHL22 BRPF3 RBCK1 SBK1 CC2D1A LGALS12 CSNK1E VPS37D RDH13 ACO1 CC2D1B LAMB2P1 TRAF2 EIF5B FAAP100 P2RY11 EHMT1 NFIC RSKR GADD45G FBXL9P ZNF398 MTFMT
ZNF426 HEXD ATXN7L3B CYGB TIGD2 CCDC154 MLXIPL WDR36 FOXD3 HMGB2 ZNF567 H2AB1 ZNF526 TRMT61B ZNF79 PTCH2 ZNF791 NUDT12 FBXL8 PSPN ZDHHC8 EDEM3 ZCCHC2 TARM1 MPP3
RPS9 ALOX5 CDH24 JPH2 ARHGEF39 MEGF8 C20orf173 MRM2 DSCR10 APEX1 DCUN1D3 MAGI1 PPP1R15B LOC100129492 PGM3 MTMR8 ARL3 AKAP9 CCDC134 CENPT PEF1 DRC5 TCF19 ZNF789 GRB7
C6orf132 GALNT5 HLA-DQB2 ZNF112 DNAJC16 FBXL18 CCR3 ATP7B GCNA PCBP2 INIP IGSF9B CABLES2 ANKH LETMD1 PAQR3 MFSD2B MAGEC2 NAA60 SNRPD1 NPRL3 EHMT2 FREM1 DHRS12 KCNK13
EDRF1 ZNF585A RBM4 LSMEM1 CIZ1 IGLON5 CHST2 GTPBP2 PPP1R35 GJB7 CTDSPL2 CLN3 SREBF2 UNC5CL RSF1 PPM1J VAMP5 KRTAP17-1 ZNF827 PCDHB18P FBXO6 SHARPIN SFPQ PHF20L1 LINC02145
PHKA2 ANKLE2 ZNF799 ERCC5 WNK2 TOR1B LOC100289143 SMARCA4 ZKSCAN5 ANKRD39 LOC100130357 LOC284009 TKFC GRK2 BRD2 RPL3L PTCRA NKAIN1 CDAN1 SLC16A13 RGN ZNF446 TAF1 ALG14 RIPK4
CALML5 PRR35 C16orf86 FOXRED2 KBTBD8 AXIN1 SNAI3 PRM1 KPTN EIF3D DCAF12 SPATA31E1 CLASP1 LYZL6 CDH15 MACC1 ZNF512 NCOA5 ZNF418 MEN1 ZNF324 IRF2BPL KRTAP6-3 ZNF551 ZKSCAN7
UBAP2L CFP SPRY2 CKB HDAC8 PARD6A SPDYE3 GALNT12 RNF148 LOC154761 PRSS3 MAP3K10 LINC02694 UBXN7 CCM2L NDUFB2-AS1 NACA LOC728485 TIMCCP1 KDM8 LOC401010 MED6 GLYCTK REPIN1 GGPS1
CD244 PARGP1 CACNG2 PKMYT1 SCO1 ZNF205-AS1 HDAC3 VHL TRAF3IP2-AS1 SLC22A31 SLC15A4 LINC02877 C20orf144 OR5A2 FAM120C POGK ZFP30 ZBTB35 CERS5 NOLC1 SRSF7 RAB33B RDH5 TCEANC SLC22A5
SART1 FAM217A ZNF662 LOC653602 ZNF549 GPT IRAK1 MCM4 PCNX3 TSKS PUSL1 NKX2-6 MTSS1 ETAA1 CTRL FAAH2 CLDN9 ELAVL3 HMGXB4 STX8 RNPEP ZC3H7A CPT2 VPS52 ING4
SERHL CLUH GK3 FSCN2 SLC5A5 KRTAP5-6 PAFAH2 AMIGO1 MTMR14 FKTN NTN5 APH1A FCSK CXCL8 MBD5 PGBD1 ST7L ZNF700 BCAR1 PSKH1 CAPN5 SCAF8 SOX12 ODC1 MGC27382
RNF168 GPANK1 CSK CASC3 SFTPA1 SYNGR4 PLRG1 DDX56 GPR19 LSM1 DCPS SCLY VPS37C DCAF16 ZBTB7A HYLS1 PHF2 ZNF814 MUTYH GZF1 NOVA1 LHB CCDC185 FFAR2 MTA2
ZNF133 NRK ZSWIM3 VIL1 BRD9 MAP3K4 RANBP3 WRNIP1 SLC35G4 KRT86 ZNF454 ZCCHC3 DUOXA1 TMEM192 KAT6A ANKRD13D PHF20 CSTF1 NUP188 CLN6 METTL2B GMPS FTH1P14 MCM8 MYADML
ZFTRAF1 TMEM138 ST7-AS1 CYAT1 MTNAP1 HGS MSL2 NUDC DTYMK ELK1 WASHC2C PCDHGC3 PRRG2 VIPAS39 KCNK9 KRTAP10-3 IQCN C9orf72 LRRC14 ZNF582 PRSS21 NAB2 ZFHX2 TMEM179 CASTOR3P
ITGA3 MRS2 MED21 IQCF3 DRAP1 HNRNPAB BARX1 MCM3AP KRTAP9-8 LILRA4 FCRL6 MAB21L4 ZNF554 ITIH4 RRAGB ZGPAT ZNF3 SNORD81 S100PBP KLHL36 XPA SPEN ACY1 WDR6 TOP3B
CAMK2N2 NRROS CDH23 ABCB8 MARK3 LRRC75B MPG ERICH1 ZFX ZNF17 DPEP1 CSNK2B LINC01521 LAGE3P1 TTTY15 HEATR6 CCDC28B FOXD4 GOLGA4 RBL1 TREX1 RELA ZFP2 TRIM11 STK10
LCE4A EXOSC6 UBIAD1 SPAG5 TSPAN11 PIAS3 PPIL2 LMNTD2 ATL2 IDUA ZNF823 MRI1 ASCC1 CTC1 PRR14L PLPP6 PPP4R3B ST14 ARID3B IRF1 ZBTB3 SPATA31G1 MIER1 LINGO4 MIGA1
SMARCD1 VSIG8 LIN28A PRPF3 PKN3 M1AP MMP9 CCNB2 AANAT SESN2 ACVR1B POP1 RPS5 KRT4 FAM90A12 MRPL4 CNOT10 SNAPC2 RRS1 C1orf220 PIP4K2C LHFPL7 FKBPL SP9 TRIM74
CD209 TFR2 LCE1F TAPBP TMEM216 CUX1 PIGO PM20D2 CCDC120 SUPT6H ADAMTS14 FRA10AC1 RPS6KL1 SFXN4 NKIRAS2 ZNF563 SYTL1 LINC02210 UNC5A SMPD1 IGLL1 STARD5 CCL14 NIPAL2 TBL1XR1
FARP2 ZC3HC1 PANX2 INO80D HDAC6 DHX30 DCP1A CEACAM7 TMBIM4 LOC79999 COPS7B ANK1 RC3H2 CLCF1 DNAJB5 KRT1 EN2 ITGAV UNKL ZXDB TNKS2 HCAR1 USP32P2 UNC79 CNKSR1
RRP1B SURF2 H2AC1 ARHGEF19 PRX INSL3 ZG16B VNN2 FIRRM ZNFX1 ZFAND4 CTNNBIP1 UPF1 LINC01347 RRP9 MEX3A GDNF LINC00442 LOC284648 TRNAU1AP SLC23A3 DEFB121 PLEKHG5 BICD2 RPS15A
SYNE3 TELO2 CNOT3 CACFD1 BANF1 SASS6 ULK3 SLC25A47 ZNRF4 OSBPL7 PDCD6 PALD1 BSCL2 BCL7C MED12 CEND1 ZNF502 FADS6 CDK5RAP3 LRFN1 FAM117A NMUR1 TAS2R46 ZNF317 DCHS1
NSUN2 SELENON LOC284926 SEPTIN8 FAM185A LTC4S WSCD1 GIP PTPN23 LOC646670 PMF1 LPAR5 PAX1 CAMSAP3 DDX17 NPLOC4 FAM222B KNG1 IMMP1L GCNT1 EIF2B2 PMS2P3 OTUD3 KRTAP4-5 AMH
RRN3P1 CIBAR2 HIRIP3 OASL MIA3 CFLAR LMBR1L BPIFB3 GUCY2F SLX4 TBKBP1 CAMK2D WFIKKN2 XKR6 ZNF778 WRAP53 NAAA CERS4 SHMT1 OTULIN CHMP4C FERMT3 IKBKB QRICH1 USP20
ZNF460 PORCN SMARCE1 DAND5 U2AF1L4 CARMIL3 RBMY1A3P TNFRSF18 CCL27 AREL1 COP1 EXOSC2 ZNF800 POMZP3 RAP1GAP2 NR2C1 AQP8 LMNB1 OIP5 SKIC3 COL23A1 LRRC3B SPNS1 ZNF641 WBP1L
RDH16 RBMX CHST12 PCK2 STUB1 PDCD11 NPIPA5 GPATCH3 SIDT2 RBM28 MADD SLC1A5 CRHR1 TXNDC11 SLC25A52 ZNF780A ACCSL LOC100128416 ARSD C3orf18 CCDC62 SF3A2 ZNF521 TRIM3 TRMT10B
NPFF GDI2 CTDP1 PHF3 SLC35A3 CLUHP3 EEF1AKMT1 SUFU SKIC2 DMAC1 KLHDC10 ZNF570 CREBBP JADE2 ABTB1 DECR2 RHOT2 CCNP RARG RDM1 SPTBN4 HR PRSS22 MARS1 PPT2
SMPD2 OR5B17 C16orf89 SSU72L6 SLC16A11 AP5Z1 FBXL12 NDUFB10 RPL13P5 HDHD5 PDE3B TIMM44 SETD1A GNA15 ZNF613 ZNF654 TUBGCP2 PHEX CUL4A RPS8 CRY1 RNF214 TAT COMMD4 MIS18A
BTD AGO4 PRRT2 IGFL3 JARID2 NOSIP KRABD5 ZNF384 THRSP PRR3 CCT6A2P NUP43 DIXDC1 PRDM10 LOC100288315 SNX33 RGS11 ZNF625 PAF1 FBRS COL8A1 BAHD1 ANP32D OXSR1 BRD4
IPO5P1 PHF13 COPB1 PTK2B PAX7 CRNKL1 EGF MARCHF7 PPARG TTC21B CDIPTOSP DNAJC17 SPIB SNRPA CBLB CALCOCO1 ZNF12 CEMIP SETMAR CELA2B NAA40 RABL6 TEX101 LMTK3 ACTR5
MMP24 RPS18 NOL10 TMED3 PRIM1 LRIT1 ACSF2 NUP35 IP6K2 LOC643441 PAX6 FAT2 RNF145 CLTCL1 ASB7 TSLIG3B PRKCZ ESRP2 MEX3C NVL SPDYE5 KRABD4 ZBED8 MC1R P3H1
GTF2H2B HECTD4 LRRC26 OPN1SW GNL3L MED26 TET3 CLEC16A PRKDC MFSD11 TBL2 CCNA2 HNRNPA3P1 MAD2L2 SPINK6 LOC646719 PEX12 OR4F21 PRR14 CELF5 LLGL2 UBE2C TAS2R13 COX15 ZNF223
MICAL1 TEAD4 DHPS LOC643085 KRT18P65 LMF2 GTF2H3 DDX50 TRIM26 OR1I1 CTBS PSMG4 MRPL10 TMEM132E MBD6 ZNF264 PDLIM2 JAKMIP2 MCTS1 DDX19B RIPOR1 CACNB3 AURKC FAM234A LCN9
ZYX TERF1 CNIH4 CCDC97 METTL27 UNC50 VLDLR-AS1 BACH1 ENKD1 WWP2 PMM2 TSSC4 STAT2 CLDN3 EBF4 S1PR3 PPP1R3E CLDND2 CCNT1 LPAL2 COA1 TONSL RAB27A VPS25 SLC17A9
ARHGEF2 REL MTG2 WSCD2 CTF1 COMMD6 SUGT1P4-STRA6LP-CCDC180 HAGHL LENG1 SAAL1 PMPCB OR52K2 LOC388692 GRHL1 SNRPGP15 SLC30A7 OR2A5 ACAP1 SFSWAP TPM4 MGAT1 TEF TEX10 USP15 ADGRG5
CAPN10 ADGRF3 CRKL LOC441124 HSD17B14 ABHD14B CTDSPL MED17 MMP23A LILRB2 RUSF1 NRBP1 PNPLA2 ZNF333 SMDT1 PRR20A CHD4 ZNF300P1 H1-10 CHST4 RBMXL1 TNK1 CAMTA2 SMCR8 DGCR5
SPDL1 CXXC1 SETBP1 ZCCHC14 CLASRP GALE ILF2 YJU2B SPMIP3 DDX42 BCLAF3 HNF1A-AS1 HSPA14 ADAT1 ASB9 BUD23 PLA2G4D OXA1L ATG14 ATG12 CNOT6 TUBA8 LOXHD1 SKA2 JMJD6
MAP2K7 MSGN1 SPG11 NSMCE4A GJD2 NMT2 PPP1CA CCDC186 VPREB1 FUT5 SMTN ENTPD7 VPS53 WDR73 TPP2 COL11A2 SETD5 TPD52L2 PHOSPHO2 ZNF572 ZNF557 H3C8 PGM5-AS1 HOGA1 NUCB1
CDIPT RRAD ZNF260 ZNF701 DIS3 VPS35L KCTD15 ZNG1E PDE7A ZIM2 CSNK1G2 LYN IWS1 FASN ZBTB12 ISLR FGF17 DIPK1B TIMM17B FLJ44635 STRN4 ABRAXAS1 CIAPIN1 IFNLR1 S100A2
PILRB MAPKAPK5 ACADL DCAF1 FCRL5 CALML4 BRD7 LSR ALDH1A3 NKX6-3 CLSTN3 DNAAF10 PILRA USP19 RUNDC3B UBA1 RNLS FMO1 DDX39A PKD1 USP4 BBS9 SPRR2C RNASEH2A ZNF704
PQBP1 PPCDC LIN7A NOC2L RPS4Y1 POLR1C KRT8 DUBR ADAMTS18 PTPRR PIP ZNF786 TGIF2LY RSBN1 CAMSAP1 ASMTL MED25 GRAP SLC46A2 UCMA CFAP46 FBXW12 MTIF3 DEPP1 LURAP1L
SLC19A1 ZNF232 MKNK1 SYS1 LOC148709 KLF13 BICD1 LOC100131360 TEFM LSM14B TAF1L MGA NAT10 SIRT7 MGC12916 PLK1 PROCA1 PLEKHH3 CALML6 SCRN2 SPSB3 TIMELESS EXOSC4 IRGC NFAM1
JUP SLC5A12 AKR1B1 PCDHGC4 TRARG1 VHLL HYI SPDYC PHB1 LOC339059 USP9Y MAVS OGT MRPL58 PRRT3 SLFN12 UBE2D4 RPAP2 CCNL2 ZNF420 KCNJ11 ASGR1 GLIS3-AS1 KTN1-AS1 BRD3
RAC3 DPF3 AMIGO3 NCAPD2 LOC145783 MAN2A2 CCDC116 DDX6 BDNF NEIL1 GFRA3 ALOX15 FICD NOP56 LDHAL6A ZNF780B NOBOX INTS15 MAPK14 TMEM14EP SEMA4G SLC35B4 ALKBH7 BMP1 DLST
ARHGEF33 TMEM240 ADAM20 PRECSIT CATIP ARID3A LOC285074 MYCBPAP TCOF1 GNB5 SERPINB10 ZBTB9 KCTD2 IGFBP4 FPR2 LOC401127 PIMREG COL4A4 ITGA2B RAB40A MORC4 FASTKD2 IL17A MTBP DHRS1
ACAP3 RHBDF1 GPS1 ZNF845 ASH1L-AS1 WDR3 NAXD TUBGCP4 THAP7 POM121L12 ZNF211 STAG3L2 FBXO22 FSD2 RFX3 AFAP1L1 KCNK12 GBA2 QPCTL CACNA1A KIDINS220 ZNF687 NOC4L RETNLB LOC440180
ATXN7L1 CBY3 SPIN2B LINC02908 NUP214 IQSEC3P3 GH1 ARSA SLC9A5 CABIN1 DPRX EXT1 LOC440792 PPA2 WFDC1 ULK1 GABPB1-IT1 DGAT1 EFR3B ZNF829 PDE9A C16orf54 TRA2A DOT1L ATOH7
LOC100288367 PCNX4 RPUSD3 GNG13 C4BPA GNB3 PCNX2 ZZEF1 RBPJP6 PGM5 E4F1 RTP2 RAB11FIP1 XAGE3 JRK HROB ZNF527 GOLGA2P11 P3H3 SBNO2 SYT12 RMND1 OR2V2 LCN8 ZNF177
BACH2 CEP76 ARRDC1 LOC100132261 NRSN2 SCAP IGDCC3 CLDN20 BCDIN3D TMEM147 MCM2 U2SURP GPR107 SCAF4 H4C16 TRAPPC8 MAPK9 COL26A1 ADORA2A-AS1 CYC1 TMPRSS9 ASB13 KCNK1 GATD1 OR13A1
NCOA6 CASP16P SPATA2 MTA1 TRIP11 SLC35G1 PLD2 CLDN15 LGALS4 PCDHB11 CARD17P DENND4C OR6T1 SLC35G5 PLCH2 RNF126 SLC43A3 SNX8 OR1K1 DVL3 KATNA1 LINC00312 SIX5 OR1F1 AGAP3
KIAA0232 UNC5B SPRR1B CHN2 EOMES UPF3A ABCF3 LPIN3 C2CD4D SENP3 ZNF696 XYLB MIS12 ARMC7 GFRA4 ACTL6B LIPT1 ZNF600 ZNF324B AHCTF1 NME4 STAG3L1 TIMP1 RNF2 RESF1
KBTBD3 VPS16 ARHGAP9 ZNF22 ZC3H8 CEP128 TSPAN4 RFLNA DCANP1 SSC5D ZBTB44 DKFZp434L192 LRRC42 CYP26C1 LOC554206 ZIC1 CHUK SELENOK RARS2 TTLL11 KSR1 ITPR1 OTUD7A ZMYM5 NCKIPSD
BNIPL PWARSN GCOM1 LAG3 CIPC SLC6A8 OTUD1 RUFY1 ZYG11B ABCG4 ATP13A1 GMPPA TRIM7 LOC392145 CDR2L MTR USP48 COL7A1 ZNF490 KAT6B H1-3 CIAO3 OR2AG2 PWP1 FLJ33534
ARHGEF18 OR52N2 PINX1 SEMG1 LOC100129104 PRORSD1P GSDMB OR6N2 ZNF599 NPIPB4 MAP4K3 MOGAT3 RASL11A TMPRSS7 TP53I11 BEND7 MYMK
